# PD150466

Organism: Homo sapiens
Source: Probes & Drugs

Targets (4):
- HTR1A (5-hydroxytryptamine receptor 1A): biochemical pActivity 9.82; cellular pActivity 9.39
- ADRA1D (adrenoceptor alpha 1D): biochemical pActivity 6.76
- ADRA1B (adrenoceptor alpha 1B): biochemical pActivity 6.76
- ADRA1A (adrenoceptor alpha 1A): biochemical pActivity 6.77
